Redundant Skin
Homo sapiens, Harmonizome dataset DisGeNET Gene-Phenotype Associations

Loose and sagging skin often associated with loss of skin elasticity. (Human Phenotype Ontology, HP_0001582)

Link: https://www.disgenet.org/browser/0/1/0/C0581342
Set type: phenotype
Association: gene-phenotype associations curated from genetic association studies
Measurement: genetic association by data aggregation from genome-wide association and other genetic association studies

Genes (48):
- ADAMTS2 (ADAM metallopeptidase with thrombospondin type 1 motif 2)
- AEBP1 (AE binding protein 1)
- ALDH18A1 (aldehyde dehydrogenase 18 family member A1)
- ANTXR1 (ANTXR cell adhesion molecule 1)
- ATP6V0A2 (ATPase H+ transporting V0 subunit a2)
- ATP7A (ATPase copper transporting alpha)
- BAZ1B (bromodomain adjacent to zinc finger domain 1B)
- BRAF (B-Raf proto-oncogene, serine/threonine kinase)
- CD96 (CD96 molecule)
- CLIP2 (CAP-Gly domain containing linker protein 2)
- COL3A1 (collagen type III alpha 1 chain)
- EED (embryonic ectoderm development)
- EFEMP2 (EGF-like fibulin extracellular matrix protein 2)
- ELN (elastin)
- EXT1 (exostosin glycosyltransferase 1)
- EZH2 (enhancer of zeste 2 polycomb repressive complex 2 subunit)
- FBLN5 (fibulin 5)
- FGF20 (fibroblast growth factor 20)
- FGFR3 (fibroblast growth factor receptor 3)
- FOXC1 (forkhead box C1)
- GGCX (gamma-glutamyl carboxylase)
- GORAB (golgin, RAB6 interacting)
- GPX4 (glutathione peroxidase 4)
- GTF2I (general transcription factor IIi)
- GTF2IRD1 (GTF2I repeat domain containing 1)
- HPGD (15-hydroxyprostaglandin dehydrogenase)
- HRAS (HRas proto-oncogene, GTPase)
- KRAS (KRas proto-oncogene, GTPase)
- LIMK1 (LIM domain kinase 1)
- MAP2K1 (mitogen-activated protein kinase kinase 1)
- MAP2K2 (mitogen-activated protein kinase kinase 2)
- NAA10 (N-alpha-acetyltransferase 10, NatA catalytic subunit)
- NDUFB11 (NADH:ubiquinone oxidoreductase subunit B11)
- NSD1 (nuclear receptor binding SET domain protein 1)
- PITX2 (paired like homeodomain 2)
- PTDSS1 (phosphatidylserine synthase 1)
- PYCR1 (pyrroline-5-carboxylate reductase 1)
- RFC2 (replication factor C subunit 2)
- RIN2 (Ras and Rab interactor 2)
- RPS6KA3 (ribosomal protein S6 kinase A3)
- SLC25A24 (solute carrier family 25 member 24)
- SLC2A10 (solute carrier family 2 member 10)
- SLC6A8 (solute carrier family 6 member 8)
- SUZ12 (SUZ12 polycomb repressive complex 2 subunit)
- TBL2 (transducin beta like 2)
- TRPS1 (transcriptional repressor GATA binding 1)
- TWIST2 (twist family bHLH transcription factor 2)
- ZEB2 (zinc finger E-box binding homeobox 2)
